# regulation of chemokine-mediated signaling pathway

Organism: Homo sapiens
Source: Harmonizome dataset GO Biological Process Annotations 2015
Set type: biological process

Any process that modulates the rate, frequency or extent of the series of molecular events generated as a consequence of a chemokine binding to a cell surface receptor. (Gene Ontology, GO_0070099)

Genes (8):
- CCL5 (C-C motif chemokine ligand 5)
- EDN1 (endothelin 1)
- HIF1A (hypoxia inducible factor 1 subunit alpha)
- PADI2 (peptidyl arginine deiminase 2)
- ROBO1 (roundabout guidance receptor 1)
- SLIT2 (slit guidance ligand 2)
- SLIT3 (slit guidance ligand 3)
- TREM2 (triggering receptor expressed on myeloid cells 2)

Link: http://amigo.geneontology.org/amigo/term/GO:0070099
